Organism: Homo sapiens
Source: Harmonizome dataset GeneRIF Biological Term Annotations
Set type: biological term
Association: gene-biological term associations from literature-supported statements describing functions of genes
Measurement: association by literature curation

Genes (57):
ADORA2A, AKT1, ALOX5, ANKK1, BDNF, CALB1, CALB2, CBLN1, CDK5R1, CHRNA6, CNR1, COMT, DISC1, DRD1, DRD2, DRD3, DRD4, EGF, FAAH, FMR1, GDNF, GRIN2A, GRIN2B, HTR2A, HTR6,
HTT, ITGAV, LRRC4C, LRRK2, MDK, NOS1, NQO2, NR4A2, PDYN, PENK, PHLPP1, PPP1R1B, PSEN1, PTPN5, PTPRZ1, PVALB, RASD2, S100B, SCAMP5, SDC3, SLC18A2, SLC6A3, SLC6A4, SNCA, TAC1,
TGFA, TH, TOR1A, TPH1, TPH2, TRPM2, XBP1

Set: striatum
